Gene set: Decreased Circulating Magnesium Level MP:0010093
Species: Mus musculus
Database: Enrichr library MGI Mammalian Phenotype Level 4 2024
Set type: genes associated with a phenotype
Resource: http://www.informatics.jax.org/

Genes (20):
Cdk14, Chd7, Cldn16, Cnnm2, Cnnm4, Dclk1, Dusp26, Gmds, Prkab1, Scg5, Selenok, Serinc3, Slc12a3, Slc25a21, Slc41a3, Stk39, Trpm6, Trpm7, Wnk4, Zmynd8
